Organism: Homo sapiens
Source: Harmonizome dataset Sanger Dependency Map Cancer Cell Line Proteomics
Set type: cell line
Association: gene-cell line associations by differential expression of genes across cell lines
Measurement: protein expression by mass spectrometry

Higher abundance (100):
- PPCS (phosphopantothenoylcysteine synthetase)
- TARS2 (threonyl-tRNA synthetase 2, mitochondrial)
- MED24 (mediator complex subunit 24)
- PPP1R9B (protein phosphatase 1 regulatory subunit 9B)
- PRCC (proline rich mitotic checkpoint control factor)
- SLU7 (spliceosome associated SLU7)
- RPAP3 (RNA polymerase II associated protein 3)
- PPP6R2 (protein phosphatase 6 regulatory subunit 2)
- KSR1 (kinase suppressor of ras 1)
- PRSS56 (serine protease 56)
- QRICH1 (glutamine rich 1)
- UBE2D2 (ubiquitin conjugating enzyme E2 D2)
- TOX4 (TOX high mobility group box family member 4)
- PFKM (phosphofructokinase, muscle)
- MIF (macrophage migration inhibitory factor)
- SIPA1 (signal-induced proliferation-associated 1)
- HLTF (helicase like transcription factor)
- DDX23 (DEAD-box helicase 23)
- EDN3 (endothelin 3)
- RAB12 (RAB12, member RAS oncogene family)
- ALPI (alkaline phosphatase, intestinal)
- NFATC2IP (nuclear factor of activated T cells 2 interacting protein)
- HSPA2 (heat shock protein family A (Hsp70) member 2)
- MED21 (mediator complex subunit 21)
- TLE3 (TLE family member 3, transcriptional corepressor)
- NDFIP1 (Nedd4 family interacting protein 1)
- PPIE (peptidylprolyl isomerase E)
- CRIP1 (cysteine rich protein 1)
- CCNT1 (cyclin T1)
- FLAD1 (flavin adenine dinucleotide synthetase 1)
- CHMP7 (charged multivesicular body protein 7)
- ZBED1 (zinc finger BED-type containing 1)
- COX5B (cytochrome c oxidase subunit 5B)
- CDC50A (cell division cycle 50 P4-ATPase accessory subunit A)
- MED4 (mediator complex subunit 4)
- RIF1 (replication timing regulatory factor 1)
- OVCA2 (OVCA2 serine hydrolase domain containing)
- IKBIP (IKBKB interacting protein)
- ECHS1 (enoyl-CoA hydratase, short chain 1)
- TXNRD2 (thioredoxin reductase 2)
- ZC3H13 (zinc finger CCCH-type containing 13)
- POLR3D (RNA polymerase III subunit D)
- VPS41 (VPS41 subunit of HOPS complex)
- SDHA (succinate dehydrogenase complex flavoprotein subunit A)
- STX16 (syntaxin 16)
- MED15 (mediator complex subunit 15)
- ANAPC7 (anaphase promoting complex subunit 7)
- SLC3A2 (solute carrier family 3 member 2)
- ITIH3 (inter-alpha-trypsin inhibitor heavy chain 3)
- SLC27A1 (solute carrier family 27 member 1)
- PABPC3 (poly(A) binding protein cytoplasmic 3)
- RYBP (RING1 and YY1 binding protein)
- HECTD1 (HECT domain E3 ubiquitin protein ligase 1)
- SCAF11 (SR-related CTD associated factor 11)
- CD2BP2 (CD2 cytoplasmic tail binding protein 2)
- RBFA (ribosome binding factor A)
- GIT2 (GIT ArfGAP 2)
- CHMP1B (charged multivesicular body protein 1B)
- MRPL52 (mitochondrial ribosomal protein L52)
- CMC2 (C-X9-C motif containing 2)
- CIZ1 (CDKN1A interacting zinc finger protein 1)
- PHF3 (PHD finger protein 3)
- AKAP8 (A-kinase anchoring protein 8)
- NIT1 (nitrilase 1)
- NECAB2 (N-terminal EF-hand calcium binding protein 2)
- COASY (Coenzyme A synthase)
- SLC75A1 (solute carrier family 75 member 1)
- TPD52L2 (TPD52 like 2)
- ARHGEF16 (Rho guanine nucleotide exchange factor 16)
- MOCOS (molybdenum cofactor sulfurase)
- HSPA9 (heat shock protein family A (Hsp70) member 9)
- PRPF6 (pre-mRNA processing factor 6)
- CUX1 (cut like homeobox 1)
- HEXIM1 (HEXIM P-TEFb complex subunit 1)
- DUS2 (dihydrouridine synthase 2)
- RABL3 (RAB, member of RAS oncogene family like 3)
- ACBD5 (acyl-CoA binding domain containing 5)
- IMPA2 (inositol monophosphatase 2)
- SAP130 (Sin3A associated protein 130)
- CACNA1F (calcium voltage-gated channel subunit alpha1 F)
- DHODH (dihydroorotate dehydrogenase (quinone))
- DSC2 (desmocollin 2)
- ESYT2 (extended synaptotagmin 2)
- ACSF2 (acyl-CoA synthetase family member 2)
- SLC7A5 (solute carrier family 7 member 5)
- PC (pyruvate carboxylase)
- MGA (MAX dimerization protein MGA)
- BRD3 (bromodomain containing 3)
- BANP (BTG3 associated nuclear protein)
- ATP11A (ATPase phospholipid transporting 11A)
- DHTKD1 (dehydrogenase E1 and transketolase domain containing 1)
- XPO7 (exportin 7)
- VPS13C (vacuolar protein sorting 13 homolog C)
- COQ3 (coenzyme Q3, methyltransferase)
- RHOB (ras homolog family member B)
- MAP7 (microtubule associated protein 7)
- DHRS7B (dehydrogenase/reductase 7B)
- PAIP1 (poly(A) binding protein interacting protein 1)
- COG7 (component of oligomeric golgi complex 7)
- PDCD6 (programmed cell death 6)

Lower abundance (99):
- ABCG2 (ATP binding cassette subfamily G member 2 (JR blood group))
- ACTA1 (actin alpha 1, skeletal muscle)
- ADGRL2 (adhesion G protein-coupled receptor L2)
- AGO2 (argonaute RISC catalytic component 2)
- ANKS1B (ankyrin repeat and sterile alpha motif domain containing 1B)
- ANXA6 (annexin A6)
- ARID3A (AT-rich interaction domain 3A)
- ASRGL1 (asparaginase and isoaspartyl peptidase 1)
- BCCIP (BRCA2 and CDKN1A interacting protein)
- BLM (BLM RecQ like helicase)
- C2CD2L (C2CD2 like)
- CBFB (core-binding factor subunit beta)
- CD58 (CD58 molecule)
- CDC27 (cell division cycle 27)
- CDCA8 (cell division cycle associated 8)
- CELF1 (CUGBP Elav-like family member 1)
- CHAF1B (chromatin assembly factor 1 subunit B)
- CHID1 (chitinase domain containing 1)
- COL4A2 (collagen type IV alpha 2 chain)
- COX14 (cytochrome c oxidase assembly factor COX14)
- COXFA4 (cytochrome c oxidase associated subunit FA4)
- DCTN4 (dynactin subunit 4)
- DDX18 (DEAD-box helicase 18)
- DES (desmin)
- DIP2B (DIP2 acetate--CoA ligase B (putative))
- DNAJC13 (DnaJ heat shock protein family (Hsp40) member C13)
- EDEM3 (ER degradation enhancing alpha-mannosidase like protein 3)
- EIF2B1 (eukaryotic translation initiation factor 2B subunit alpha)
- ESD (esterase D)
- EXOSC6 (exosome component 6)
- FSCN1 (fascin actin-bundling protein 1)
- FZD6 (frizzled class receptor 6)
- GOSR1 (golgi SNAP receptor complex member 1)
- GSTP1 (glutathione S-transferase pi 1)
- HLA-F (major histocompatibility complex, class I, F)
- HNRNPF (heterogeneous nuclear ribonucleoprotein F)
- HNRNPH2 (heterogeneous nuclear ribonucleoprotein H2)
- HS1BP3 (HCLS1 binding protein 3)
- IFT88 (intraflagellar transport 88)
- KATNAL2 (katanin catalytic subunit A1 like 2)
- KIF1A (kinesin family member 1A)
- KMT2D (lysine methyltransferase 2D)
- KPNA3 (karyopherin subunit alpha 3)
- LDHB (lactate dehydrogenase B)
- LOC105376171
- LONP2 (lon peptidase 2, peroxisomal)
- LYPLA1 (lysophospholipase 1)
- MAP2K2 (mitogen-activated protein kinase kinase 2)
- MED17 (mediator complex subunit 17)
- METTL16 (methyltransferase 16, RNA N6-adenosine)
- MID1 (midline 1)
- MRPS24 (mitochondrial ribosomal protein S24)
- MSTO1 (misato mitochondrial distribution and morphology regulator 1)
- MTCH2 (mitochondrial carrier 2)
- MYLK (myosin light chain kinase)
- MYO3B (myosin IIIB)
- NDUFAF7 (NADH:ubiquinone oxidoreductase complex assembly factor 7)
- NME7 (NME/NM23 family member 7)
- NOP53 (NOP53 ribosome biogenesis factor)
- NOTCH2 (notch receptor 2)
- NR4A2 (nuclear receptor subfamily 4 group A member 2)
- NUDCD1 (NudC domain containing 1)
- OGT (O-linked N-acetylglucosamine (GlcNAc) transferase)
- P3H3 (prolyl 3-hydroxylase 3)
- PBK (PDZ binding kinase)
- PHF14 (PHD finger protein 14)
- PKLR (pyruvate kinase L/R)
- PNO1 (partner of NOB1 homolog)
- PNPLA6 (patatin like domain 6, lysophospholipase)
- POLR1E (RNA polymerase I subunit E)
- QPRT (quinolinate phosphoribosyltransferase)
- RAB11B (RAB11B, member RAS oncogene family)
- RAB35 (RAB35, member RAS oncogene family)
- RAI1 (retinoic acid induced 1)
- RBMX2 (RNA binding motif protein X-linked 2)
- RECQL (RecQ like helicase)
- RHOA (ras homolog family member A)
- RMDN1 (regulator of microtubule dynamics 1)
- RNASET2 (ribonuclease T2)
- RPL10 (ribosomal protein L10)
- RPL17 (ribosomal protein L17)
- RPS4X (ribosomal protein S4 X-linked)
- RSL24D1 (ribosomal L24 domain containing 1)
- SACM1L (SAC1 like phosphatidylinositide phosphatase)
- SCFD2 (sec1 family domain containing 2)
- SMC5 (structural maintenance of chromosomes 5)
- SRSF4 (serine and arginine rich splicing factor 4)
- STBD1 (starch binding domain 1)
- STRBP (spermatid perinuclear RNA binding protein)
- TEX264 (testis expressed 264, ER-phagy receptor)
- TIMM13 (translocase of inner mitochondrial membrane 13)
- TPMT (thiopurine S-methyltransferase)
- TSLIG3A (tRNA splicing ligase complex subunit 3A)
- TTN (titin)
- TXNDC12 (thioredoxin domain containing 12)
- VCP (valosin containing protein)
- ZBTB7A (zinc finger and BTB domain containing 7A)
- ZFAND1 (zinc finger AN1-type containing 1)
- ZW10 (zw10 kinetochore protein)

Gene list: ChaGo-K-1
cell line derived from Other Solid Cancers Tumour (Cell Model Passports, SIDM00924)
Link: https://cellmodelpassports.sanger.ac.uk/passports/SIDM00924
